microRNA set: NK T cell lineage commitment (GO:0002364)
Species: Homo sapiens
Database: miEAA, GO Annotations indirect mature

microRNAs (2):
- hsa-miR-223-3p
- hsa-miR-26b-5p
